Organism: Homo sapiens
Source: ChEA3, ARCHS4 co-expression library
Content: the 300 genes whose expression follows the factor's most closely across public RNA-seq samples

Co-expressed genes (300):
STMN1, MLLT11, NREP, FNBP1L, TUBA1A, RO60, HDAC2, SOX11, GSTA4, SSBP2, SRP9, CBX5, ETNK1, MARCHF6, FZD3, TTC3, FSD1L, ZFYVE16, GNB2, WSB1, TLE5, EPM2AIP1, MINK1, ZNF292, HLTF,
RAB5C, PGAP1, PRKCSH, CEP170, NUCB1, TMSB15A, CAPNS1, TMEM259, ZC2HC1A, ARHGDIA, SKA2, U2AF2, YWHAQ, ZNF300, CXADR, MTRNR2L12, PTPA, SDF4, ANXA11, GRINA, VBP1, CRMP1, LCOR, ARRDC3, RAB1B,
MRPL42, PFN2, UGGT2, CLASP2, TRIM36, LAMTOR3, RCN2, OGFR, MAP2K2, ATXN7L3, SZRD1, RPAP2, NELFB, JPT1, LRP10, CCDC90B, NOVA1, PKN1, NACC1, KLHL7, CHMP4B, TFE3, UPF1, FER, KIDINS220,
RPS6KA4, MORF4L1, ZNF865, MOGS, PTBP2, USP33, FBRS, PXN, REV3L, ISY1-RAB43, BRWD1, CLPTM1, PRKACA, HSBP1, GNAI2, N4BP2, EXOC5, G2E3, KIF15, FSIP2, MAP2, KIAA1586, MAP7D1, SOX4, CSRNP3,
TIA1, SH3GL1, INPPL1, CALM2, PHF6, GAS2L3, ZYX, CIC, SBNO2, CD81, TUBB2B, ZNF254, GIPC1, CHD9, NBEA, MMS22L, DNM2, SCAF1, APH1A, IFT81, MYEF2, ZNF480, FGF13, KLF16, PHIP,
ASXL3, PPP1R9B, AKT1, CNOT7, AASDHPPT, MACROH2A2, ZBED11, UBE2V2, CENPB, CSNK1G2, WDR1, ERF, RAB35, NFE2L1, PNPLA6, CAPN1, STAT6, GNG2, HSDL1, EML3, HSF2, ZFP14, BTBD2, PLEKHM2, ATAT1,
ANAPC2, DPYSL2, PCNX3, NHLRC2, PDS5B, MVP, INTS1, BAZ2B, CTDNEP1, TP53BP1, PCBP1, DNAJC5, DZIP3, AKAP9, SMARCAD1, ZNF91, NOP53, SNRNP70, GSK3A, AKT1S1, REXO1, ABHD17A, SEPTIN9, ASPM, RUFY3,
WNK3, ATP6V0C, LIN7C, NUSAP1, ZNF431, GANAB, SCYL1, ZNF138, BAG6, ZNF644, GET1, CLUH, RGS17, RNF167, PPIP5K2, BCL9L, TNFRSF1A, ZNF598, RUFY2, PPP6R1, DVL1, XPR1, EFHD2, ARHGAP5, ABI2,
MSANTD3-TMEFF1, INF2, HNRNPUL2-BSCL2, NDUFA5, PAFAH1B3, ZNF197, EEF1D, BTF3L4, SUN2, TIGD1, SUMO2, EIF1B, PPP1R12C, ZNF518A, DGKZ, ORC4, ST18, CNOT12, TUBB3, MAP1B, ST8SIA2, HMGB1, ZNF451, MYO1C, CSNK1D,
TULP4, CKAP2, DPYSL5, MIPOL1, CAPZB, ACADVL, NFIA, TAOK2, S100A11, SF1, ZC3H7B, CHD7, SART1, ARFGAP1, LRRC49, LY6E, SLC38A10, ANXA6, SPAG16, HACD3, PRRC2A, CDH2, LASP1, MYH9, RUNX1T1,
KLHL9, GDAP1, KIF1C, CXXC4, RPL28, CSK, PRPF19, EIF5A, ZNF518B, LAMP1, ZBTB7B, CRTC2, MGAT1, SKI, MAP3K11, SANBR, RPL29, PGAP6, ESRRA, CARM1, DNAJB2, CNN2, INTU, ATN1, TRAF7,
KIF21A, TMSB15B, GRK2, IRAK1, MAPKAPK2, HNRNPUL1, LMF2, TRIM8, MAFK, PIEZO1, ERCC6L2, ZNF678, TSC22D4, SLC2A4RG, HDAC7, ZFAND6, TRIM59, SETD2, PPP1R18, CD151, SH3BP5L, ERGIC1, DCAF15, CIBAR1, EHBP1L1

Transcription factor: LCORL (ligand dependent nuclear receptor corepressor like)
